resistance to chemicals: increased (1-(4-butylbenzyl)isoquinoline)
Saccharomyces cerevisiae S288C, Saccharomyces Genome Database phenotype annotations

Parent terms: is a resistance to chemicals: increased

Genes whose perturbation gives this phenotype (1):
- GWT1 (glucosaminyl-phosphotidylinositol O-acyltransferase): overexpression, classical genetics, inhibits cell wall localization of GPI-anchored mannoproteins PMID:12753194; unspecified, classical genetics, inhibits cell wall localization of GPI-anchored mannoproteins PMID:12753194
